GO term: lipase activity
Species: Gallus gallus
Database: Gene Ontology annotations
Description: Catalysis of the hydrolysis of a lipid.
Identifier: GO:0016298
Parent terms: is a hydrolase activity, acting on ester bonds
Child terms with annotated genes: sterol ester esterase activity (5); triacylglycerol lipase activity (15); monoacylglycerol lipase activity (10); galactolipase activity (1); diacylglycerol lipase activity (2); phospholipase activity (96)
Aspect: molecular function
Evidence codes: IBA biological aspect of ancestor; IEA electronic annotation

Genes annotated directly (1):
- LIPA (lipase A, lysosomal acid type): enables, IBA; IEA

Genes annotated directly: enables, IBA (7):
- FAM135B (family with sequence similarity 135 member B)
- LOC770870 (lipase member M-like)
- LOC770890 (lipase member M-like)
- LIPML4 (lipase member M-like 4)
- FAM135A (family with sequence similarity 135 member A)
- LOC770883 (lipase member M-like)
- LIPML5 (lipase member M-like 5)

Genes annotated directly: enables, IEA (17):
ABHD11, DAGLB, LDAH, LIPC, LIPE, LIPG, LIPH, LIPI, LOC771362, LPL, LYPLA1, NOTUM, PLA1A, PLB1, PLCG2, PNLIPRP1, PNLIPRP3

Further genes annotated to more specific terms (94):
A0A8V0ZHX9 PLA2G7 ABHD6 ENPP7 PLA2G2E GPLD1 PLCB4 PLA2G10 GDE1 PNPLA8 PLA2G15 A0A8V1A6N8 ENPP2 A0A8V0YM76 PLCL2 PNPLA2 ABHD4 PLCD1 PLCG1L PLCZ1 GDPD2 ABHD2 A0A8V0Y0K6 SMPD4 LOC423226
PLCL1 PLA2G12A PLA2G4EL6 PNPLA4 ABHD8 PLA2G2A PLCB1 GDPD5 SMPD2 ABHD3 LCAT SMPD3 PLCH1 ABHD12B SGMS1 AADAC LOC428870 PROCA1 A0A8V0X7U0 LOC100857609 PLA2G4F DDHD2 LYPLA2 HRASLS ABHD1
LOC771560 PLA2G10L PLCE1 LOC771552 SEC23IP ABHD12 A0A8V0WZV8 PLCD3 PNPLA3 A0A8V0X1S7 RPS6KB1 PLA2G6 PITPNM3 PHOSPHO1 PLA2G5 A0A8V0ZLT6 DAGLA GDPD4 SMPDL3B LOC423229 PRDX6 PLA2G4B DDHD1 PNPLA7 PLBD2
PLA2G4A PLBD1 PIBPPDD4L PLCH2 PLCD4 LOC121108934 SMPD1 ASPG PLD6 CEL PNPLA6 PLD1 PLA2G12B MGLL OC90 PLCG1 PLCB2 NAPEPLD PLA2G4EL2
